# Fibroblast, Colon, Colon Cancer

Organism: Homo sapiens
Source: CellMarker 2.0
Tissue: Colon
Condition: Colon Cancer

Marker genes (4):
- ACTA2 (actin alpha 2, smooth muscle): experiment (PMID 31744515)
- COL1A1 (collagen type I alpha 1 chain): experiment (PMID 33545427, 35221332)
- COL1A2 (collagen type I alpha 2 chain): experiment (PMID 31744515)
- ENG (endoglin): experiment (PMID 31744515)

Cell Ontology: CL:0000057
Papers: Systematic comparative analysis of single-nucleotide variant detection methods from single-cell RNA sequencing data. Genome biology 2019 (PMID 31744515) | Identification of Novel Population-Specific Cell Subsets in Chinese Ulcerative Colitis Patients Using Single-Cell RNA Sequencing. Cellular and molecular gastroenterology and hepatology 2021 (PMID 33545427) | Single-cell transcriptomic profiling unravels the adenoma-initiation role of protein tyrosine kinases during colorectal tumorigenesis. Signal transduction and targeted therapy 2022 (PMID 35221332)
